ZNF365 (zinc finger protein 365)
Homo sapiens, ChEA3 tissue library, all tissues

Content: genes co-expressed with the factor in samples of this tissue

Co-expressed genes (300):
CHN1, SNAP25, VSNL1, CAMK2A, KIF5A, SYN2, KCNJ9, SV2B, KCNA2, TPPP, NAPB, MTURN, AK5, FAIM2, PPP2R2C, SLC17A7, SLC12A5, DNM1, PHYHIP, STX1B, PACSIN1, NCDN, ATP2B2, CPLX2, IDS,
LGI3, MAP1A, GRIN1, SNAP91, RPH3A, SYN1, DIRAS2, SLC6A17, SNCB, DNAJC6, PRKAR1B, DLGAP1, SLC1A2, SCN2B, HPCAL4, TUBB4A, PNMA8B, PEX5L, TMEM151B, SYT1, STXBP1, KIAA0513, CABP1, LYNX1, FAM163B,
SPTBN4, GRIN2A, GABRD, DLG4, CPLX1, GABRA1, ATP1A3, RASGRF1, SYP, KCNS1, FBXL16, CEND1, AGAP2, SULT4A1, CALM1, RIMS3, CCK, BSN, NCS1, KCNT1, SYNGR1, GNAO1, NRGN, NGEF, ATP2B3,
ASPNAT, SEPTIN4, B3GAT1, RAPGEF4, RAB3A, CHRM1, CADM3, RAB6B, BRSK1, PSD, MBP, CAMK2B, GAS7, KCNC1, MAPK8IP2, CA11, GABBR1, SCAMP5, UNC13A, NDRG4, ADAM11, RUNDC3A, PHF24, VAMP2, GABRA4,
SLC8A2, HCN2, SNPH, SLC6A7, KCNJ4, KCNC2, KIF1A, KCNH3, OLFM1, HAPLN4, KCNA1, SYNPR, SCN2A, CHD5, SEPTIN5, RP5-1187M17.10, CAMK2N1, APLP1, HPCA, DOCK3, SLC22A17, YWHAH, TMEM59L, EPB41L1, PLEKHB1,
SERPINI1, PCDHGC5, CALM3, NPTXR, NDRG2, TMOD2, UNC5A, PDZD4, FAM131B, PAQR6, IQSEC3, CLIP3, PREPL, JPH3, PPP3R1, DNM3, CAMKK2, MAPRE3, CREG2, NPTX1, KCNQ2, RBFOX3, ABCA2, ADGRB2, SCN1B,
KNDC1, RBFOX1, PRKCE, CADM2, TMEM130, NECAB1, PITPNM3, STX1A, CNTNAP1, HCN1, YWHAG, GABRG2, SLC6A1, GALNT17, ARHGEF4, SMIM43, TSPAN7, SCD5, CPNE6, PPFIA4, SEC14L5, RAPGEF5, PNMA2, GABBR2, MOBP,
GPRC5B, LONRF2, PLP1, SH3GL2, ACSL6, DLG2, TMEM235, SCN8A, NRXN2, NAP1L2, PRRT2, OPALIN, CLEC2L, CASKIN1, TMEM151A, ARNT2, DIRAS1, MAPK8IP1, DDN, ERMN, TEF, RTN3, CLSTN3, PRRT1, DLGAP3,
SYNJ1, SRCIN1, KCNJ10, RAP1GAP, FGF1, PIANP, CDH22, ADAM22, ATP9A, SYT11, KIF3C, ATP6V0A1, ADORA1, SLC25A23, CDK5R2, SV2A, GABRB2, QDPR, GDI1, PSD3, ST8SIA5, APBB1, MAP3K10, PRKCZ, C11orf87,
JPH4, CNP, CARNS1, ATP1B1, PRNP, ATP1B2, VXN, ANKRD24, DYNC1I1, NFASC, CLCN4, TOLLIP, SCN4B, PTPN5, GRIN2C, PTGDS, MPPED1, BEND6, SPOCK1, PNMA3, APBA1, TCEAL6, ARHGEF25, AIFM3, TTLL7,
THRA, CACNG3, SHC3, KCNS2, ADCY1, ARHGEF9, BCL2L2, LMTK3, DRP2, KCNV1, MAG, GRIN2B, RGS7BP, CALY, MGAT5B, ATP1A2, ENO2, FRRS1L, PRR18, GLRB, MOG, CALN1, ENC1, CBLN3, ARPP21,
ANO3, LMTK1, CAMKK1, SYT7, WBP2, MCF2L, OPCML, KCNF1, ARHGDIG, FBXO41, CA10, UNC80, THY1, SPRYD3, B4GAT1, GPRASP1, ANK2, IQSEC2, KCNC3, OTUD7A, MYO5A, CACNB4, NGB, EXTL1, PDE2A
